# ciliary neurotrophic factor receptor activity

Organism: Sus scrofa
Source: Gene Ontology annotations
Aspect: molecular function
Evidence codes: IBA biological aspect of ancestor; IEA electronic annotation

Combining with ciliary neurotrophic factor (CNTF) and transmitting the signal from one side of the membrane to the other to initiate a change in cell activity.

Genes annotated directly (3):
- CNTFR (ciliary neurotrophic factor receptor): contributes to, IBA; IEA | enables, IEA
- IL6ST (interleukin 6 cytokine family signal transducer): enables, IEA
- LIFR (LIF receptor subunit alpha): contributes to, IEA

Identifier: GO:0004897
Synonyms: CNTF receptor activity
Parent terms: is a cytokine receptor activity
Child terms with annotated genes: leukemia inhibitory factor receptor activity (2)
